Organism: Homo sapiens
Source: Harmonizome dataset HMDB Metabolites of Enzymes
Set type: metabolite
Association: protein-metabolite associations by manual literature curation
Measurement: association by literature curation

Genes (34):
APOA1, APOA4, APOA5, APOB, APOC3, APOE, CD36, CEL, CES1, CETP, CPT1A, CPT1B, CPT2, DGAT1, DGAT2, LIPA, LIPC, LIPE, LIPF, LIPG, LPL, MGLL, MOGAT1, MOGAT2, MOGAT3,
MTTP, P4HB, PLB1, PNLIP, PNLIPRP1, PNLIPRP2, PNPLA3, PNPLA4, SLC27A1

Set: TG(20:1(11Z)/20:5(5Z,8Z,11Z,14Z,17Z)/22:5(7Z,10Z,13Z,16Z,19Z))
Link: http://www.hmdb.ca/metabolites/HMDB50810
